Organism: Bos taurus
Source: Gene Ontology annotations
Aspect: biological process
Evidence codes: IEA electronic annotation

Genes annotated directly (1):
- SCN11A (sodium voltage-gated channel alpha subunit 11): involved in, IEA

GO term: behavioral response to acetic acid induced pain
Any process that results in a change in the behaviour of an organism as a result of an acetic acid pain stimulus.
Identifier: GO:0061367
Parent terms: is a behavioral response to chemical pain
